Phenotype: locomotion variant (part 1 of 3)
Species: Caenorhabditis elegans
Database: WormBase phenotype annotations
Description: Animals exhibit deviations in self-propelled movement on a solid medium compared to control animals.
Identifier: WBPhenotype:0000643
Parent terms: is a movement variant
Child terms with annotated genes: activity level variant (773); forward locomotion variant (258); burrowing abnormal (14); locomotor coordination variant (546)
Further genes annotated only to more specific terms: 536

Genes whose perturbation gives this phenotype (1476):
- lir-1 (BED-type domain-containing protein;LIn-26 Related): (RNAi) WBPaper00005654
- mum-3: (allele) WB:WBVar00241250
- unc-30: (allele) WBPaper00000031; (allele) WBPaper00061439; (RNAi) WBPaper00040284
- cul-5: (allele) WB:WBVar00092911
- F53B6.4: (RNAi) WBPaper00027214
- dnsn-1: (RNAi) WBPaper00005654; (RNAi) WBPaper00029258
- C08F8.10: (allele) WBPaper00039839
- T02G5.7: (RNAi) WBPaper00005654
- hmg-4: (RNAi) WBPaper00006395
- Y51H7C.9: (RNAi) WBPaper00006395
- prp-8: (RNAi) WBPaper00029258
- psf-2: (RNAi) WBPaper00004402
- ric-7: (allele) WBPaper00040694
- lsy-2: (RNAi) WBPaper00006395
- uri-1: (RNAi) WBPaper00006395
- cdt-2: (RNAi) WBPaper00004651; (RNAi) WBPaper00006395; (RNAi) WBPaper00029258
- fah-1: (RNAi) WBPaper00006395
- sqt-3: (RNAi) WBPaper00006395; (RNAi) WBPaper00040284
- mig-2: (allele) WBPaper00002978; (allele) WB:WBVar00241505
- egl-27: (RNAi) WBPaper00005654; (RNAi) WBPaper00006395; (RNAi) WBPaper00040284
- sec-10: (RNAi) WBPaper00005654; (RNAi) WBPaper00006395
- mec-14: (RNAi) WBPaper00024345
- lsm-6: (RNAi) WBPaper00006395
- dpy-2: (RNAi) WBPaper00040284
- col-35: (RNAi) WBPaper00029258
- vps-35: (RNAi) WBPaper00027192
- zfp-1: (RNAi) WBPaper00006395
- osm-7: (RNAi) WBPaper00024497
- rbbp-5: (RNAi) WBPaper00005654; (RNAi) WBPaper00036429
- suox-1: (RNAi) WBPaper00006395
- rsp-3: (RNAi) WBPaper00029258
- arp-1: (RNAi) WBPaper00005654; (RNAi) WBPaper00006395
- gkow-1 (G-patch domain and KOW motifs-containing protein homolog 1): (RNAi) WBPaper00006395
- dcp-66: (RNAi) WBPaper00006395
- unc-105: (allele) WBPaper00049933; (RNAi) WBPaper00040284
- pmt-2 (Phosphoethanolamine N-methyltransferase 2): (RNAi) WBPaper00048598
- B0035.15: (RNAi) WBPaper00006395
- tmed-4: (RNAi) WBPaper00006395
- ifc-2: (RNAi) WBPaper00004761; (RNAi) WBPaper00005654; (RNAi) WBPaper00006395
- dpy-27: (RNAi) WBPaper00005599
- alp-1: (RNAi) WBPaper00005654
- F53E2.2: (RNAi) WBPaper00024200
- sftb-2: (RNAi) WBPaper00029258
- attf-3: (RNAi) WBPaper00006395
- rpa-2 (Replication protein A C-terminal domain-containing protein): (RNAi) WBPaper00005599; (RNAi) WBPaper00006395
- hmg-3: (RNAi) WBPaper00028984
- tni-1: (RNAi) WBPaper00006395; (RNAi) WBPaper00006358; (RNAi) WBPaper00025009
- nmy-1: (RNAi) WBPaper00005654
- grd-7: (RNAi) WBPaper00026841
- acs-4: (RNAi) WBPaper00006395
- F46H5.11: (RNAi) WBPaper00026841
- unc-22: (allele) WBPaper00035074; (RNAi) WBPaper00004651; (RNAi) WBPaper00005654; 6 more
- D2045.9: (RNAi) WBPaper00006395
- tax-6: (allele) WBPaper00049950; (RNAi) WBPaper00026635
- nsy-4: (RNAi) WBPaper00006395
- let-70: (RNAi) WBPaper00024497; (RNAi) WBPaper00029258
- mog-7: (RNAi) WBPaper00006395; (RNAi) WBPaper00029258
- cnb-1: (allele) WBPaper00049950
- T04F3.1: (RNAi) WBPaper00026635
- his-22: (RNAi) WBPaper00006395
- Y75B8A.37: (RNAi) WBPaper00027214
- cdk-4: (RNAi) WBPaper00003752; (RNAi) WBPaper00006395
- syx-18 (t-SNARE coiled-coil homology domain-containing protein): (RNAi) WBPaper00006395
- sap-49: (RNAi) WBPaper00029258
- erm-1: (RNAi) WBPaper00004402; (RNAi) WBPaper00006395
- sec-3: (RNAi) WBPaper00006395
- ric-3: (allele) WBPaper00035548; (RNAi) WBPaper00040284
- vps-24: (RNAi) WBPaper00005654; (RNAi) WBPaper00006395
- dyn-1: (allele) WBPaper00030848; (RNAi) WBPaper00005654; (RNAi) WBPaper00006395; 2 more
- act-4: (RNAi) WBPaper00024200
- utp-20: (RNAi) WBPaper00027214
- rfc-2: (RNAi) WBPaper00006395
- tac-1: (RNAi) WBPaper00005654
- nemt-1: (RNAi) WBPaper00005654; (RNAi) WBPaper00006395
- hmr-1: (RNAi) WBPaper00004402
- czw-1: (RNAi) WBPaper00005654; (RNAi) WBPaper00006395
- Y67D8C.26: (allele) WBPaper00004883
- R02D5.10: (RNAi) WBPaper00027214
- F59G1.4: (allele) WB:WBVar00088774; (allele) WB:WBVar00143592
- rpl-17: (RNAi) WBPaper00028984
- mdt-26: (RNAi) WBPaper00005654; (RNAi) WBPaper00006395
- rsr-1: (RNAi) WBPaper00026804; (RNAi) WBPaper00005960
- lsy-22: (allele) WBPaper00030973; (allele) WBPaper00036225; (RNAi) WBPaper00004402; 1 more
- unc-10: (allele) WBPaper00000031; (RNAi) WBPaper00040284
- grd-4: (RNAi) WBPaper00026841
- his-51: (RNAi) WBPaper00006395
- rsp-8: (RNAi) WBPaper00006395
- F56C9.12: (RNAi) WBPaper00029258
- col-155: (RNAi) WBPaper00006395
- unc-65: (allele) WBPaper00000031
- Y55F3BL.4: (RNAi) WBPaper00005654
- pap-1: (RNAi) WBPaper00024497
- erfa-3: (RNAi) WBPaper00006395
- grd-10: (RNAi) WBPaper00026841
- his-39: (RNAi) WBPaper00006395
- ugt-59: (RNAi) WBPaper00006395
- arx-2: (RNAi) WBPaper00006395
- unc-60: (allele) WBPaper00001474; (allele) WBPaper00005824; (RNAi) WBPaper00005797; 1 more
- C37A5.11: (RNAi) WBPaper00028984
- exc-13: (RNAi) WBPaper00027214
- oaz-1: (allele) WB:WBVar00251615
- cdc-42 (Cell division control protein 42 homolog): (RNAi) WBPaper00006395; (RNAi) WBPaper00026657
- lon-2: (RNAi) WBPaper00029258; (RNAi) WBPaper00028381
- lin-66: (RNAi) WBPaper00029258
- hsp-110: (RNAi) WBPaper00006395
- rbx-1: (RNAi) WBPaper00024497; (RNAi) WBPaper00029258
- rbm-39: (RNAi) WBPaper00006395
- col-169: (RNAi) WBPaper00006395
- mdt-17 (Mediator of RNA polymerase II transcription subunit 17): (RNAi) WBPaper00005654; (RNAi) WBPaper00006395
- dsc-4: (RNAi) WBPaper00006395
- dlst-1: (RNAi) WBPaper00029258
- myo-3: (RNAi) WBPaper00006395; (RNAi) WBPaper00005487
- paa-1: (RNAi) WBPaper00027214
- npl-4.1: (RNAi) WBPaper00006395
- bli-3: (allele) WBPaper00051549; (RNAi) WBPaper00006395; (RNAi) WBPaper00004841
- ntfc-1: (RNAi) WBPaper00061889
- let-2: (allele) WBPaper00049933; (RNAi) WBPaper00006395
- pas-3: (RNAi) WBPaper00006395
- wrt-3 (Warthog protein 3): (RNAi) WBPaper00026841
- bet-1: (RNAi) WBPaper00029258
- fbxa-111: (RNAi) WBPaper00027214
- twk-18: (allele) WBPaper00002305; (RNAi) WBPaper00040284
- unc-34: (allele) WBPaper00000031; (allele) WBPaper00001105; (allele) WBPaper00002978; 1 more
- F09E5.11: (RNAi) WBPaper00005654
- bath-35: (RNAi) WBPaper00004402
- pan-1: (RNAi) WBPaper00005654
- mdf-1: (RNAi) WBPaper00005654; (RNAi) WBPaper00006395
- ztf-8: (RNAi) WBPaper00005654
- pas-6: (RNAi) WBPaper00006395
- npl-4.2: (RNAi) WBPaper00006395
- aph-1: (RNAi) WBPaper00004402
- C35D10.6: (RNAi) WBPaper00005654
- spe-49: (RNAi) WBPaper00027214
- C15A11.2: (RNAi) WBPaper00029258
- ostd-1: (RNAi) WBPaper00004402; (RNAi) WBPaper00006395
- sir-2.1: (RNAi) WBPaper00050398
- unc-33: (allele) WBPaper00001105; (allele) WBPaper00055317
- ZC247.6: (allele) WBPaper00000762
- vps-4: (RNAi) WBPaper00004402; (RNAi) WBPaper00006395
- wve-1: (RNAi) WBPaper00006395
- vha-3: (RNAi) WBPaper00006395
- unc-97 (LIM domain-containing protein unc-97): (RNAi) WBPaper00005654; (RNAi) WBPaper00024200; (RNAi) WBPaper00040284; 1 more
- vps-26: (RNAi) WBPaper00027214
- let-413: (RNAi) WBPaper00024497
- C50F4.4: (RNAi) WBPaper00006395
- icd-2: (RNAi) WBPaper00006395; (RNAi) WBPaper00041512
- pafo-1: (RNAi) WBPaper00006395
- unc-55: (allele) WBPaper00000031; (RNAi) WBPaper00006395; (RNAi) WBPaper00040284
- pfd-1: (RNAi) WBPaper00006395
- tbx-2 (T-box protein 2): (RNAi) WBPaper00006395
- nlp-15: (RNAi) WBPaper00045671
- stip-1: (RNAi) WBPaper00029258
- pbrm-1: (RNAi) WBPaper00006395
- unc-39: (allele) WBPaper00000031; (RNAi) WBPaper00024327
- lin-35: (allele) WBPaper00001366
- F32H2.6: (RNAi) WBPaper00006395
- ifa-3: (RNAi) WBPaper00004761; (RNAi) WBPaper00006395; (RNAi) WBPaper00024590; 1 more
- mlt-8: (RNAi) WBPaper00005654; (RNAi) WBPaper00006395
- dpy-23: (RNAi) WBPaper00005654; (RNAi) WBPaper00024200
- K01A11.3 (USP domain-containing protein): (RNAi) WBPaper00040284
- math-31: (RNAi) WBPaper00027214
- col-103: (RNAi) WBPaper00006395
- bar-1: (allele) WBPaper00004408; (RNAi) WBPaper00006395
- ubl-5: (RNAi) WBPaper00006395
- unc-7: (allele) WBPaper00000031; (allele) WBPaper00033138; (RNAi) WBPaper00040284
- eif-3.D: (RNAi) WBPaper00006395
- linc-109: (RNAi) WBPaper00004402; (RNAi) WBPaper00006395
- txdc-9: (RNAi) WBPaper00005654; (RNAi) WBPaper00006395
- sdz-24: (RNAi) WBPaper00029258
- C50F4.12: (RNAi) WBPaper00006395
- cst-1: (RNAi) WBPaper00006132
- ucr-2.3: (RNAi) WBPaper00027214
- Y27F2A.11: (RNAi) WBPaper00006395
- col-166: (RNAi) WBPaper00006395
- noah-1: (RNAi) WBPaper00004402
- sur-6: (RNAi) WBPaper00006395
- chpf-1: (RNAi) WBPaper00006395
- pat-2: (RNAi) WBPaper00005654; (RNAi) WBPaper00030828
- C50E3.12: (RNAi) WBPaper00027214
- Y55F3BR.1: (RNAi) WBPaper00006395
- act-2: (RNAi) WBPaper00024200
- col-98 (Nematode cuticle collagen N-terminal domain-containing protein): (RNAi) WBPaper00006395
- cki-1: (RNAi) WBPaper00003201; (RNAi) WBPaper00029258
- npp-2: (RNAi) WBPaper00006395; (RNAi) WBPaper00029258
- vha-5: (RNAi) WBPaper00005654
- sec-20: (RNAi) WBPaper00005654; (RNAi) WBPaper00006395
- unc-98: (RNAi) WBPaper00005938
- air-2: (RNAi) WBPaper00024200
- mdt-28: (RNAi) WBPaper00005654
- rml-4: (RNAi) WBPaper00006395
- mog-5 (putative pre-mRNA-splicing factor ATP-dependent RNA helicase mog-5): (RNAi) WBPaper00005654; (RNAi) WBPaper00029258
- egl-46: (allele) WB:WBVar00089969
- H14N18.4: (RNAi) WBPaper00027214
- pbs-7: (RNAi) WBPaper00004402; (RNAi) WBPaper00006395
- dpy-18: (RNAi) WBPaper00005654
- F52B5.2: (RNAi) WBPaper00027214
- mau-1: (allele) WB:WBVar00144858
- let-767: (RNAi) WBPaper00005654; (RNAi) WBPaper00006395; (RNAi) WBPaper00061889
- arp-11: (RNAi) WBPaper00005654
- cpd-1: (RNAi) WBPaper00006395
- mut-14: (RNAi) WBPaper00027214
- unc-41: (allele) WBPaper00000031; (allele) WB:WBVar00143789; (RNAi) WBPaper00040284
- mig-10 (Abnormal cell migration protein 10): (RNAi) WBPaper00006395
- him-1: (RNAi) WBPaper00006395
- cyk-1: (RNAi) WBPaper00006395
- cct-6 (T-complex protein 1 subunit zeta): (RNAi) WBPaper00006395
- C27C7.5: (RNAi) WBPaper00004402
- ZK1128.3: (RNAi) WBPaper00005654
- ppk-1: (allele) WBPaper00031242; (RNAi) WBPaper00006395; (RNAi) WBPaper00046120
- sec-6: (RNAi) WBPaper00006395
- mel-28: (RNAi) WBPaper00006395
- mdt-1.2: (RNAi) WBPaper00042082
- 21ur-12960: (allele) WBPaper00032450
- wrt-2: (RNAi) WBPaper00026841
- ampd-1: (RNAi) WBPaper00006395
- unc-115: (RNAi) WBPaper00006395
- mau-7: (allele) WB:WBVar00241255
- R02D5.3: (RNAi) WBPaper00027214
- cam-1: (allele) WBPaper00003653; (RNAi) WBPaper00005654; (RNAi) WBPaper00006395
- idha-1: (RNAi) WBPaper00006395
- cct-7: (RNAi) WBPaper00006395
- C32H11.3: (RNAi) WBPaper00027214
- cha-1: (allele) WBPaper00000031; (allele) WBPaper00002892; (allele) WB:WBVar00000405
- T19B10.2: (RNAi) WBPaper00005654; (RNAi) WBPaper00006395; (RNAi) WBPaper00029258
- T25G3.3: (RNAi) WBPaper00006395
- sart-3: (RNAi) WBPaper00005654; (RNAi) WBPaper00006395
- scc-1: (RNAi) WBPaper00006395
- ahcy-1: (RNAi) WBPaper00004402; (RNAi) WBPaper00006395
- eat-2 (Neuronal acetylcholine receptor subunit eat-2): (allele) WBPaper00041959
- B0495.7: (RNAi) WBPaper00006395
- F49C12.11: (RNAi) WBPaper00005654; (RNAi) WBPaper00006395
- orc-4: (RNAi) WBPaper00004403; (RNAi) WBPaper00006395
- arx-7: (RNAi) WBPaper00006395
- nas-36: (RNAi) WBPaper00006395
- his-19: (RNAi) WBPaper00006395
- rsa-2: (RNAi) WBPaper00006395
- mum-2: (allele) WB:WBVar00241241
- patr-1: (RNAi) WBPaper00026635
- unc-129: (allele) WBPaper00040335
- egl-18: (allele) WBPaper00005609; (RNAi) WBPaper00006395; (RNAi) WBPaper00004833
- sor-1: (RNAi) WBPaper00005654; (RNAi) WBPaper00006395
- bus-24 (Post-GPI attachment to proteins factor 2-like): (RNAi) WBPaper00005654; (RNAi) WBPaper00006395
- tgs-1: (RNAi) WBPaper00006395
- his-74 (Histone H3.3-like type 2): (RNAi) WBPaper00006395
- col-154: (RNAi) WBPaper00006395
- unc-50: (allele) WBPaper00000031; (allele) WBPaper00000484; (RNAi) WBPaper00028984
- lin-23: (RNAi) WBPaper00005654
- emb-9: (RNAi) WBPaper00006395
- mua-6: (RNAi) WBPaper00004761; (RNAi) WBPaper00005654; (RNAi) WBPaper00024590
- sas-4: (allele) WBPaper00038325; (RNAi) WBPaper00005654
- ifb-1: (RNAi) WBPaper00006395; (RNAi) WBPaper00024590
- syd-2: (allele) WBPaper00045690
- kin-2 (cAMP-dependent protein kinase regulatory subunit): (allele) WBPaper00051549; (RNAi) WBPaper00005654; (RNAi) WBPaper00006395
- met-1: (RNAi) WBPaper00026635
- chn-1: (allele) WBPaper00024334; (RNAi) WBPaper00027214
- vab-8: (allele) WBPaper00002978; (RNAi) WBPaper00040284
- his-29: (RNAi) WBPaper00006395
- che-2: (allele) WBPaper00037841
- F34H10.1 (putative ribosomal protein F34H10.1): (RNAi) WBPaper00005366
- snf-6: (RNAi) WBPaper00024304
- mdt-15 (Mediator of RNA polymerase II transcription subunit 15): (RNAi) WBPaper00006395; (RNAi) WBPaper00027365
- aly-3 (Chromatin target of PRMT1 protein C-terminal domain-containing protein): (RNAi) WBPaper00005960
- rho-1: (RNAi) WBPaper00024497; (RNAi) WBPaper00046120
- hpo-8 (Very-long-chain (3R)-3-hydroxyacyl-CoA dehydratase hpo-8): (RNAi) WBPaper00006395
- age-1: (allele) WBPaper00029116; (RNAi) WBPaper00035154
- snu-66: (RNAi) WBPaper00029258
- nasp-2: (RNAi) WBPaper00005599
- pas-1: (RNAi) WBPaper00024497
- his-52: (RNAi) WBPaper00006395
- lin-14: (RNAi) WBPaper00005654; (RNAi) WBPaper00006395
- Y67D8C.24: (allele) WBPaper00004883
- bli-1: (RNAi) WBPaper00006395
- rsp-1: (RNAi) WBPaper00026804; (RNAi) WBPaper00003988
- arf-5: (RNAi) WBPaper00005654; (RNAi) WBPaper00006395; (RNAi) WBPaper00029258
- pmt-1: (RNAi) WBPaper00006395; (RNAi) WBPaper00048598
- lron-9: (RNAi) WBPaper00029258
- rsa-1: (RNAi) WBPaper00006395
- vab-10: (RNAi) WBPaper00004402; (RNAi) WBPaper00006395; (RNAi) WBPaper00024200; 2 more
- pxl-1: (RNAi) WBPaper00046120
- klf-3: (RNAi) WBPaper00040284; (RNAi) WBPaper00053771
- cul-4: (RNAi) WBPaper00006395
- hnd-1: (allele) WBPaper00025190
- unc-93 (Putative potassium channel regulatory protein unc-93): (allele) WBPaper00000486; (allele) WBPaper00032907
- ptr-12: (RNAi) WBPaper00026841
- unc-45: (allele) WBPaper00046852; (allele) WB:WBVar00241363; (allele) WB:WBVar00248791; 6 more
- K10G9.2: (RNAi) WBPaper00006395
- eftu-2: (RNAi) WBPaper00029258
- snap-1: (allele) WB:WBVar00251013; (RNAi) WBPaper00005654
- dex-1: (allele) WBPaper00055641
- C46A5.1: (RNAi) WBPaper00005654
- Y49E10.21: (RNAi) WBPaper00006395
- nhr-253: (RNAi) WBPaper00006395
- stu-12: (allele) WBPaper00003120
- mvk-1: (RNAi) WBPaper00005654; (RNAi) WBPaper00006395
- gsa-1: (RNAi) WBPaper00006395
- gei-18: (RNAi) WBPaper00027214
- unc-24: (allele) WBPaper00000031
- egl-30 (Guanine nucleotide-binding protein subunit alpha): (allele) WBPaper00002305
- pfd-2: (RNAi) WBPaper00005654
- col-3: (RNAi) WBPaper00006395
- dnj-22: (RNAi) WBPaper00005654; (RNAi) WBPaper00006395
- adn-1: (allele) WB:WBVar00241510; (allele) WB:WBVar00241511; (allele) WB:WBVar00241512; 2 more
- unc-62: (allele) WBPaper00000031; (RNAi) WBPaper00005654; (RNAi) WBPaper00024497; 1 more
- pha-4: (RNAi) WBPaper00005654; (RNAi) WBPaper00006395
- pbs-5: (RNAi) WBPaper00006395
- glf-1: (RNAi) WBPaper00005654; (RNAi) WBPaper00006395
- unc-15 (Paramyosin): (RNAi) WBPaper00004402; (RNAi) WBPaper00029258; (RNAi) WBPaper00040284
- rac-2: (RNAi) WBPaper00005004
- rab-3: (allele) WB:WBVar00275339; (allele) WB:WBVar00275340
- nmt-1: (RNAi) WBPaper00006395
- stu-3: (allele) WB:WBVar00241052
- R10H10.7: (RNAi) WBPaper00037111
- F25H2.4: (RNAi) WBPaper00004402; (RNAi) WBPaper00006395
- F54D5.5: (RNAi) WBPaper00005654; (RNAi) WBPaper00006395
- unc-37: (allele) WBPaper00000031; (allele) WBPaper00006052; (allele) WBPaper00030973; 5 more
- unc-73: (allele) WBPaper00001105; (allele) WBPaper00002978; (allele) WBPaper00032907; 6 more
- vap-1: (RNAi) WBPaper00027214
- vps-16: (RNAi) WBPaper00029258
- agef-1: (RNAi) WBPaper00004402; (RNAi) WBPaper00006395
- mig-6: (RNAi) WBPaper00005654; (RNAi) WBPaper00006395
- skr-1: (allele) WBPaper00032114
- coh-1: (RNAi) WBPaper00006395; (RNAi) WBPaper00026804; (RNAi) WBPaper00005937
- C47E12.2: (RNAi) WBPaper00005599
- mir-4932: (allele) WBPaper00032235
- wrt-10: (RNAi) WBPaper00026841
- mex-6: (RNAi) WBPaper00006395
- asd-2: (RNAi) WBPaper00028984
- copg-1: (RNAi) WBPaper00006395
- cope-1: (RNAi) WBPaper00006395
- ssl-1: (allele) WB:WBVar00250286; (RNAi) WBPaper00026635
- atrn-1: (RNAi) WBPaper00006395
- cls-2: (RNAi) WBPaper00006395
- sptl-1: (RNAi) WBPaper00005654; (RNAi) WBPaper00006395
- F37B12.3: (RNAi) WBPaper00005654; (RNAi) WBPaper00006395
- bud-31: (RNAi) WBPaper00029258
- set-1: (RNAi) WBPaper00005654; (RNAi) WBPaper00006395
- mom-1: (allele) WBPaper00002870
- mlt-3: (RNAi) WBPaper00005654; (RNAi) WBPaper00006395
- mud-1: (allele) WB:WBVar00241235
- lbp-5: (RNAi) WBPaper00004402
- C09D4.1: (RNAi) WBPaper00028984
- unc-27: (allele) WBPaper00000031; (allele) WBPaper00027335; (RNAi) WBPaper00025009
- hid-1: (allele) WBPaper00037804; (allele) WBPaper00038420
- lis-1: (RNAi) WBPaper00004895
- ruvb-1: (RNAi) WBPaper00037111
- orc-2: (RNAi) WBPaper00006395
- usp-39: (RNAi) WBPaper00029258
- nyn-3: (RNAi) WBPaper00024345
- F25H2.12: (RNAi) WBPaper00006395
- nud-1: (RNAi) WBPaper00004895; (RNAi) WBPaper00006395; (RNAi) WBPaper00024200
- clec-119: (RNAi) WBPaper00006395
- rps-10: (RNAi) WBPaper00004402
- lev-11 (Levamisole resistant protein 11;Tropomyosin;Tropomyosin isoforms a/b/d/f;Tropomyosin isoforms c/e): (allele) WB:WBVar00275207; (RNAi) WBPaper00004944; (RNAi) WBPaper00005168; 1 more
- ajm-1: (RNAi) WBPaper00006395
- wars-1: (RNAi) WBPaper00005654
- unc-54: (allele) WBPaper00049692; (allele) WBPaper00056554; (RNAi) WBPaper00004597
- unc-58 (Potassium channel domain-containing protein;Uncoordinated protein 58): (allele) WBPaper00002305
- ptr-13: (RNAi) WBPaper00026841
- cpf-1: (RNAi) WBPaper00005654
- use-1: (RNAi) WBPaper00006395
- icd-1: (RNAi) WBPaper00006395; (RNAi) WBPaper00041512
- mig-15: (allele) WBPaper00006110; (RNAi) WBPaper00006395
- D2024.5: (RNAi) WBPaper00006395
- unc-17: (allele) WBPaper00000031; (allele) WBPaper00041593; (allele) WB:WBVar00143559
- wrt-5: (RNAi) WBPaper00026841
- marc-2: (RNAi) WBPaper00006395
- azyx-1: (RNAi) WBPaper00046120
- ZC247.2 (DUF4704 domain-containing protein): (allele) WBPaper00000762
- ada-2: (RNAi) WBPaper00006395; (RNAi) WBPaper00029258
- mps-1: (RNAi) WBPaper00024345
- ptp-2: (RNAi) WBPaper00005599; (RNAi) WBPaper00046120
- htz-1: (RNAi) WBPaper00006395
- gpa-12: (RNAi) WBPaper00006266
- C14C10.2: (RNAi) WBPaper00005654
- dpy-10: (RNAi) WBPaper00040284
- syf-3: (RNAi) WBPaper00029258
- ngn-1: (allele) WB:WBVar00251332
- alfa-1: (allele) WBPaper00044611; (RNAi) WBPaper00044611
- let-607 (CREB-H transcription factor homolog let-607): (RNAi) WBPaper00006395
- unc-68: (allele) WBPaper00000031; (allele) WBPaper00000484; (allele) WB:WBVar00088236; 1 more
- T21B10.3: (RNAi) WBPaper00005654
- C01G10.21: (allele) WBPaper00001105
- W06A7.2: (RNAi) WBPaper00006395
- rnp-5: (RNAi) WBPaper00026804
- F58E10.8: (allele) WBPaper00040694
- T26A8.4: (RNAi) WBPaper00006395
- F33E11.3: (RNAi) WBPaper00026635
- capg-2: (allele) WBPaper00032450; (RNAi) WBPaper00005599
- unc-4: (allele) WBPaper00000031; (RNAi) WBPaper00026638
- dpy-8: (RNAi) WBPaper00005654
- F26A10.2: (RNAi) WBPaper00005654
- tbx-33: (RNAi) WBPaper00006395
- lgc-46: (RNAi) WBPaper00005654
- K08E3.11: (RNAi) WBPaper00024497; (RNAi) WBPaper00029258
- apl-1: (RNAi) WBPaper00005654; (RNAi) WBPaper00006395
- col-114: (RNAi) WBPaper00006395
- egl-45: (allele) WB:WBVar00089875
- pmlr-1: (RNAi) WBPaper00006395
- elb-1: (RNAi) WBPaper00024497; (RNAi) WBPaper00029258
- zig-10: (allele) WBPaper00049101
- gex-2: (allele) WBPaper00032090; (RNAi) WBPaper00006395; (RNAi) WBPaper00032090
- wwp-1: (RNAi) WBPaper00028984
- prp-6: (RNAi) WBPaper00006395; (RNAi) WBPaper00024497
- cogc-4: (RNAi) WBPaper00005654; (RNAi) WBPaper00006395
- sqv-6: (RNAi) WBPaper00026630
- skr-2: (RNAi) WBPaper00004402; (RNAi) WBPaper00006395
- sec-24.2: (RNAi) WBPaper00006395
- mtr-4: (RNAi) WBPaper00006395; (RNAi) WBPaper00029258
- abhd-5.2: (RNAi) WBPaper00027214
- C39F7.1: (RNAi) WBPaper00006395
- dnj-23 (J domain-containing protein): (RNAi) WBPaper00006395
- F57B10.8: (RNAi) WBPaper00029258
- pbs-3: (RNAi) WBPaper00005654
- W02B3.8: (allele) WBPaper00064927
- D2096.12: (RNAi) WBPaper00005599
- nhr-2: (RNAi) WBPaper00002779
- epn-1: (RNAi) WBPaper00006395
- wapl-1: (RNAi) WBPaper00006395
- his-67: (RNAi) WBPaper00006395
- ttbk-8.1: (RNAi) WBPaper00027214
- mab-24: (allele) WB:WBVar00144609
- ard-1: (RNAi) WBPaper00006395
- spe-45: (RNAi) WBPaper00006395
- best-24 (Bestrophin homolog 24): (RNAi) WBPaper00026635
- ceh-16: (RNAi) WBPaper00006395
- Y116A8C.50: (RNAi) WBPaper00029258
- vha-9 (putative V-type proton ATPase subunit F): (RNAi) WBPaper00006395
- Y51H7C.41: (RNAi) WBPaper00005654; (RNAi) WBPaper00006395
- eff-1: (allele) WBPaper00005122
- ekl-6: (RNAi) WBPaper00005654; (RNAi) WBPaper00006395
- tnt-2: (RNAi) WBPaper00026635
- him-4: (RNAi) WBPaper00005654; (RNAi) WBPaper00006395; (RNAi) WBPaper00046120
- emb-4: (RNAi) WBPaper00006395
- lin-12 (lin-12/Notch intracellular domain): (RNAi) WBPaper00026650
- cdh-1: (RNAi) WBPaper00006395
- algn-11 (GDP-Man:Man(3)GlcNAc(2)-PP-Dol alpha-1,2-mannosyltransferase): (RNAi) WBPaper00006395
- fcho-1: (allele) WBPaper00045908
- nfi-1 (Nuclear factor I family protein): (allele) WB:WBVar00241194
- kcc-1: (RNAi) WBPaper00027214
- fat-7: (RNAi) WBPaper00006395; (RNAi) WBPaper00027214
- exc-12: (RNAi) WBPaper00006395; (RNAi) WBPaper00026635
- wdr-23: (allele) WB:WBVar00250781
- dyb-1: (RNAi) WBPaper00027214
- B0511.12: (RNAi) WBPaper00027214
- mlt-11: (RNAi) WBPaper00005654; (RNAi) WBPaper00006395; (RNAi) WBPaper00026635
- gpr-1: (RNAi) WBPaper00006395; (RNAi) WBPaper00036429
- ttr-47: (RNAi) WBPaper00027214
- spd-1: (allele) WBPaper00003120; (RNAi) WBPaper00006395
- mlt-9: (RNAi) WBPaper00005654; (RNAi) WBPaper00006395
- grd-2: (RNAi) WBPaper00026841
- mnm-6: (allele) WB:WBVar01473955
- C06G1.1: (RNAi) WBPaper00006395
- sptf-3: (RNAi) WBPaper00004402; (RNAi) WBPaper00006395
- odd-2: (RNAi) WBPaper00006395
- F55A12.12: (allele) WBPaper00031242
- tmem-131: (RNAi) WBPaper00005654; (RNAi) WBPaper00006395; (RNAi) WBPaper00024497
- bbln-1: (RNAi) WBPaper00005654
- unc-130: (allele) WBPaper00004380
- pfd-5: (RNAi) WBPaper00006395
- C09D4.3: (RNAi) WBPaper00027214
- K04C2.8: (RNAi) WBPaper00005654; (RNAi) WBPaper00006395
- syd-1: (allele) WBPaper00045690
- dpy-7: (RNAi) WBPaper00005654
- cuti-1: (RNAi) WBPaper00004402; (RNAi) WBPaper00006395
- K07E12.10: (allele) WB:WBVar00091423
- hmgr-1: (RNAi) WBPaper00005654; (RNAi) WBPaper00006395
- unc-52: (allele) WB:WBVar00143389; (RNAi) WBPaper00005654; (RNAi) WBPaper00006395; 1 more
- T20B12.3: (RNAi) WBPaper00026635
- cdgs-1: (RNAi) WBPaper00005654
- mdt-9: (RNAi) WBPaper00006395
- cacn-1: (RNAi) WBPaper00029258
- mcm-7: (RNAi) WBPaper00029258
- ceh-32: (RNAi) WBPaper00005654; (RNAi) WBPaper00006395
- his-12: (RNAi) WBPaper00006395
- col-44 (Nematode cuticle collagen N-terminal domain-containing protein): (RNAi) WBPaper00006395
- asns-1: (RNAi) WBPaper00006395
- F59G1.10: (allele) WB:WBVar00088774; (allele) WB:WBVar00143592
- lev-8: (allele) WB:WBVar00275210
- sas-6: (allele) WBPaper00038325; (RNAi) WBPaper00006395
